GO0030286 dynein complex
Mus musculus, miEAA, miRWalk GO mature

microRNAs (9):
mmu-let-7b-5p, mmu-miR-124-3p, mmu-miR-15a-5p, mmu-miR-17-5p, mmu-miR-181a-5p, mmu-miR-301b-3p, mmu-miR-340-5p, mmu-miR-425-5p, mmu-miR-7b-5p
